# Abnormality Of Aortic Arch

Organism: Homo sapiens
Source: Harmonizome dataset DisGeNET Gene-Disease Associations
Set type: disease
Association: gene-disease associations curated from genetic association studies
Measurement: genetic association by data aggregation from genome-wide association and other genetic association studies

Genes (13):
- GBA1 (glucosylceramidase beta 1)
- GP1BB (glycoprotein Ib platelet subunit beta)
- RREB1 (ras responsive element binding protein 1)
- PIGN (phosphatidylinositol glycan anchor biosynthesis class N)
- HIRA (histone cell cycle regulator)
- MCTP2 (multiple C2 and transmembrane domain containing 2)
- ARVCF (ARVCF delta catenin family member)
- JMJD1C (jumonji domain containing 1C)
- UFD1 (ubiquitin recognition factor in ER associated degradation 1)
- BRPF1 (bromodomain and PHD finger containing 1)
- SEC24C (SEC24 homolog C, COPII component)
- COMT (catechol-O-methyltransferase)
- TBX1 (T-box transcription factor 1)

Link: https://www.disgenet.org/browser/0/1/0/C3163801
